transition between fast and slow fiber (GO:0014883)
Homo sapiens, miEAA, GO Annotations mature

microRNAs (2):
- hsa-miR-208b-3p
- hsa-miR-499a-5p
